# tat protein binding

Organism: Homo sapiens
Source: Harmonizome dataset GO Molecular Function Annotations 2015
Set type: molecular function

Interacting selectively and non-covalently with Tat, a viral transactivating regulatory protein from the human immunodeficiency virus, or the equivalent protein from another virus. (Gene Ontology, GO_0030957)

Genes (7):
ACTB, GABARAPL1, MDFIC, NPM1, SMARCA4, SMARCB1, TRIM32

Link: http://amigo.geneontology.org/amigo/term/GO:0030957
